PRDM6 (PR/SET domain 6)
Homo sapiens, ChEA3 tissue library, pancreas

Content: genes co-expressed with the factor in samples of this tissue

Co-expressed genes (300):
RP11-181D18.4, HAND1, MTND5P9, LUM, TYRP1, RP11-69M1.1, RP11-486G15.1, SHISA3, OR1AA1P, RSPO2, PCNAP1, MTND4P8, MARK2P12, RPL31P40, RP11-478B11.2, RPL32P35, RP11-767C4.1, LDHAL6DP, KB-1562D12.3, PROK1, RP11-224O19.4, RP11-72K17.1, FAT1P1, RP11-672A2.7, RPL7AP65,
MESTP3, AWAT2, PRELID3BP8, RP11-277J24.1, RP11-320N7.1, RP11-557C9.1, CYP46A4P, C19orf67, RP13-644M16.2, IGFBP3, RP11-231N9.1, EEF1GP7, MTND6P17, RPS17P14, RP11-406H23.5, OR6C65, SOSTDC1, RP11-72I2.1, OR10G4, MRPL42P6, CTD-2517O10.5, RPS3P1, RHOXF1P2, DCN, SOHLH1,
RPL36P18, RP11-717A5.1, RP11-707G14.8, OPN1MW2, FSHR, RP11-151G12.2, CTB-20D2.1, RP11-781P14.3, RP11-746P2.6, RP11-673D15.7, TNNI1, RP11-368J22.2, CCDC3, COX6CP3, CTD-2049O17.1, DEFB135, RP11-21M7.2, NUDT10, RP1-37N7.5, RPL39P6, CTD-2540L5.9, PPEF1, ADAM18, RPS3AP14, CLIC4P1,
CTD-2336H13.1, TEX46, HCRTR2, RPS6P7, RP13-147D17.1, SLN, RP11-807H22.5, TMEM35A, RP11-305O4.2, OR10G9, ANGPTL6, ALOX15, RP11-62H7.2, OR13F1, OLFML1, RP1-27C22.1, RP11-235G24.2, MPTX1, MTCO3P9, RP13-347D8.7, DOK4, RP11-49K24.5, RNASEH1P2, MCRIP2P1, CTC-498M16.3,
PLAC1, RP11-379B18.1, PITX2, PCDH11X, RNASEH1P1, RP11-349G13.1, AC021876.4, ZCCHC12, NDUFA3P3, ATP6V1G1P3, BAMBI, MAP1LC3P, XXBAC-BPGBPG34I8.1, RPL26P3, PHEX, TMEM98, CCDC160, ZMYND19P1, RP4-687K1.2, RP11-629F19.1, CTD-2375G15.1, RARRES2P1, RPS3AP15, DLX5, ST6GALNAC3,
RP11-815I9.5, RP11-423E7.1, B3GNTL1P1, RP4-799G3.1, RP4-612C19.2, AC023271.1, KB-1592A4.16, MS4A5, SLC5A12, TMEM88, BNC2, PRR13P2, RPSAP23, TPPP2, OR5A1, AC117947.1, APOA5, OPN1MW, CFHR5, KDELR3, RHOXF1P3, OR7E10P, ADRB3, MEST, SERTM2,
NDUFA5P11, RERG, RPSAP40, RP11-296O14.2, RPL7AP3, CTC-260E6.9, GSTA8P, SEC14L1P1, TCF21, CH507-42P11.1, LIN52, CROCCP4, PHB1P13, GPR20, ZIC3, CCDC177, RP11-216N14.7, ARL4AP2, TMPOP2, CSDC2, SLC39A2, CTD-2265D6.2, RP11-548K12.2, TSBP1, RP11-271C24.3,
C8orf58, AC009133.22, AP005242.1, IL36G, SUB1P2, HTR2C, PTN, MAB21L2, SLITRK3, BLZF2P, GPR171, RP11-50I19.1, TBX20, RP11-434D2.11, ZFHX4, RP11-261B23.2, CH17-13I23.3, EGFLAM, HHIP, BHMT, ENO3, PRAC1, PLPP7, LYG1, RSPO3,
RP11-416N13.1, ZNF114, RP3-354N19.3, NHERF1, MAPK7, RP11-548K12.1, POU5F1P5, ZNF610, RBMX2P1, SLC47A1P1, MGARP, SULT1E1, RPS7P12, GPC3, LAMTOR3P2, COL23A1, PRAMEF19, SLC9B1P4, SLC9B1P2, AC090774.2, MGAT4EP, IGSF23, RPL12P28, UBE2E2, PDE1A,
AC008850.3, CTD-2503O16.1, CHCHD4P3, CSRP2, CRYGC, RP11-477G18.2, RSPRY1, GNRH2, UBA52P5, METTL21C, RP11-758G22.2, SPANXD, RP11-670E13.3, MTND5P7, MTND4P7, RP11-39E3.5, AMT, RCN2, TMEM200B, OR1K1, AC009518.3, OR2U1P, RP4-799G3.2, NUTF2P4, CTC-281M20.3,
AC009518.2, LRRC72, ARL2BPP10, HMGB1P32, POTEB2, CTBP2P2, FRG2HP, RP11-344N17.9, RP11-515C16.1, XXBAC-B476C20.10, FRG1KP, ETNPPL, RP4-562J12.1, SLC25A39P1, GALK1, RP11-449I17.9, RP11-488L18.6, RPL22P19, RP11-126M14.1, ITLN2, HNRNPA1P19, RP11-72K17.2, MGAT4D, NLRP13, RPL23AP63,
SPANXN1, IL3, SETP10, RP11-378J18.6, H1-1, C12orf71, RP11-9M16.3, RP11-467H10.1, RP11-480I12.2, TEX55, GAPDHP42, ZNF101P1, RPS26P11, AL121657.4, H4C1, LDHA, NDUFAF4P1, RP4-798A17.5, RP11-391J13.1, RP11-63A23.2, RBMS3, RP11-167N24.3, AP000866.1, TMEM185A, FGF10
